Organism: Mus musculus
Source: miEAA, NPInter mature

microRNAs (1):
mmu-miR-125a-3p

microRNA set: mmu circ 0002861
